Disease: Tracheomalacia
Species: Homo sapiens
Database: DisGeNET, all sources
UMLS: C0948187
Class: Disease or Syndrome

Score 0.1 to 0.3 (24):
COL2A1, ERF, FGFR2, FLNB, GNAS, H3-3A, HRAS, OPHN1, ORC4, PAX3, PRRX1, RPL5, SNRPB, LTBP4, DCHS1, HDAC4, TRIM2, ORC6, RAB3GAP2, GMNN, ACTL6B, FAT4, AMER1, BMPER

Score below 0.1, mostly text-mined (6):
- ANO1 (anoctamin 1)
- FBN2 (fibrillin 2)
- FN1 (fibronectin 1)
- IL10 (interleukin 10)
- SOX9 (SRY-box transcription factor 9)
- MMRN1 (multimerin 1)
